Organism: Mus musculus
Source: CellMarker 2.0
Tissue: Periosteum
Condition: normal

Marker genes (1):
- Sox3 (SRY (sex determining region Y)-box 3): experiment (PMID 35320729)

Cell type: Neural tube cell, Periosteum
Papers: Single-cell transcriptomic landscapes of the otic neuronal lineage at multiple early embryonic ages. Cell reports 2022 (PMID 35320729)
